Organism: Homo sapiens
Source: miEAA, GO Annotations indirect mature

microRNAs (20):
- hsa-miR-615-3p
- hsa-miR-33b-5p
- hsa-miR-218-5p
- hsa-miR-16-5p
- hsa-miR-29b-3p
- hsa-miR-28-5p
- hsa-let-7b-5p
- hsa-miR-19b-3p
- hsa-miR-1-3p
- hsa-miR-98-5p
- hsa-miR-1301-3p
- hsa-miR-29a-3p
- hsa-miR-23b-3p
- hsa-miR-324-3p
- hsa-miR-378a-5p
- hsa-miR-34a-5p
- hsa-miR-30b-5p
- hsa-miR-19a-3p
- hsa-miR-17-3p
- hsa-miR-23a-3p

microRNA set: GTP biosynthetic process (GO:0006183)
